# protein disulfide isomerase activity (GO:0003756)

Organism: Danio rerio
Source: FishEnrichr library GO Molecular Function 2018
Set type: genes annotated to a Gene Ontology molecular function

Genes (11):
ero1a ero1b p4hb pdia2 pdia3 pdia4 pdia7 pdia8 qsox1 qsox2 zgc:136472
